# 3-ethoxy-9h-|A-carboline

Organism: Homo sapiens
Source: DSigDB
Evidence: Therapeutic Target Database

Inhibitor (4):
GABRA2, GABRA3, GABRA5, GABRG2
